Transcription factor: ZNF705B (zinc finger protein 705B)
Species: Homo sapiens
Database: ChEA3 tissue library, urinary
Content: genes co-expressed with the factor in samples of this tissue

Co-expressed genes (300):
AC016700.4, DEFA10P, ABCB1, BCRP4, CD177P1, CCDC179, GLYCAM1, AC073464.7, C11orf97, DAQB-331I12.15, RPL7P60, CTD-2302A16.2, RP11-645C24.4, RP11-513O17.1, CLEC20A, RP11-322N21.2, OR2A5, OOSP1, TRBV11-1, ENPP7P7, MT1DP, AKR1C8, SAA4, TRPC5OS, RP11-385J1.3,
LY6L, RP11-955H22.2, RP11-502M1.1, PDZK1, OR5BA1P, RP11-211N8.3, RNF2P1, TRMT112P5, DUXAP4, NIPA2P1, BCRP1, WHR1B, PLGLA, AC007228.8, PDZK1P1, MRPL42P4, SMIM2, CFAP99, C5orf67, RP11-702H23.2, KLF17P2, AC010642.2, AMD1P1, OR9I3P, RP13-210D15.9,
CCND2P1, LRCOL1, MEI4, R3HDML, RP11-215A19.2, TUBB8P7, RP1-172N19.1, CDRT15P1, ETDB, NUS1P2, RP11-260N14.1, KRT18P34, CCDC175, CMTM2, ST3GAL1P1, AC073135.8, CICP6, GRIFIN, RP11-23J9.3, RP11-522B15.6, RP11-119J18.1, SCAMP1, TPPP2, MUC22, OR2A25,
OR2A42, NCAPGP2, CTB-161M19.2, PCBP2, AL450992.6, RP11-690I21.3, YWHAEP7, XXBAC-BPG32J3.20, ERICH6, AC007389.1, OR4B2P, RP11-79P5.3, POLDIP2, MLEC, PTP4A1P6, RP11-192I24.1, RP11-392E22.5, CNTNAP3P5, RP11-747H12.7, RP11-204M4.2, DPPA2P4, RP4-803A2.2, CLDN34, RP11-20P5.2, CDIPTOSP,
REG3G, ANTXRL, RP13-210D15.4, SCN3A, GUCY2EP, IMPA1P1, RP11-402P6.13, FAM86B2, RP1-172H20.4, AC005041.11, TUBA3E, LRRC37A11P, RP11-475I24.9, RP11-96A1.4, SAA2-SAA4, CDRT15, RP11-343C2.7, RP11-65B7.2, RP11-83J16.3, ENPP7P3, VENTXP6, RP11-368M16.7, CTC-459F4.6, OFD1P6Y, PYY2,
ENPP7P8, NXF5, RP11-51F16.9, SNRPCP3, RP11-986G18.3, DFFBP1, CTD-2649C14.1, FIGNL2, HNRNPA1P9, LILRA3, RP11-111F5.5, RP11-262H14.11, DRICH1, GLYATL1P2, CTC-312O10.2, LAP3, LIAT1, OR6E1P, KRT18P12, SORD2P, UOX, ANKRD62P1, TRIM26BP, RP11-10K17.3, OR6M3P,
TMEM191B, RP11-157L3.10, SNRPCP13, RP1-131F15.2, RP11-456J20.1, RP11-113C12.4, TMED6, HNRNPA1P7, RP11-351O2.2, RP11-360D2.1, PDXDC1, RP11-307N16.6, SLC38A3, RP11-203P23.2, AC005281.1, ZNF705D, RP11-641A6.8, ACOT6, RP11-213G2.1, RP3-511B24.5, OR2A4, PSPC1P1, OR51K1P, CYP4F32P, AKR1C7P,
FRG2KP, CNTNAP3P1, GXYLT1P4, FAM187A, OR4D7P, RP11-100G15.12, RP11-50E11.2, RP4-665N4.4, RP11-134E15.1, AGAP7P, RP5-875O13.6, FSIP1, ST13P5, RP4-710L4.2, OR2A14, GLYATL1P1, SLC25A52, CATSPERZ, RP11-214K3.25, HMGN2P47, RP11-408E5.4, CCDC196, LYPD8, KIAA0040, C4BPA,
ACR, HMGN2P36, ACSM5P1, OR51B5, EEF1DP2, RP11-435F17.3, CCPG1, SFTA3, PDPK1, RAB40AL, RPL23AP47, ALG1L9P, RPS10P16, AC073464.11, RP11-388E23.3, FAM91A1, FAM166AP4, FGL1, LMO7DN, ENO4, LRRC37A6P, ESRRAP2, LGALS17A, AC138028.1, PINK1,
DNAAF19, GLUD1P6, RPS24P14, LINC02881, ASRGL1, RP11-346J10.2, FAM25BP, OR10D1P, OFD1P5Y, FAM25EP, ANKRD18CP, MYLK4, RNASE3, RPS3AP34, RP11-265D19.6, RP11-23J9.6, ZNF729, RP11-104G3.2, KRT128P, RP11-119F19.4, OR52V1P, OR7E104P, RP11-119D9.4, C14orf180, RP11-466P24.5,
RP11-73B2.6, TEN1, MCFD2P1, KRTAP5-11, SYT14P1, FTH1P8, NUTF2P2, PDPK2P, FDPSP4, CYP2G1P, RP11-12A20.4, HSD17B3, RP11-605P22.1, RP11-141C7.5, OR51A10P, ADAM6, KRT127P, OR2A1, RP11-244E17.1, RP11-267J23.4, FGF7P2, SMPDL3B, WEE2, FAM86KP, UBXN8,
FTH1P11, OR2A9P, OR10G2, ANKRD20A7P, NPPA, RP11-727F15.14, ENPP7P5, RP11-335G20.7, CR848007.2, CYP4F25P, PGA5, OR56B4, IGKJ2, MED28P2, PRSS51, OR14A2, RP11-527L4.9, PLA2G15, SMIM10L2A, ABHD16A, OR7E47P, AC004381.8, IQUB, RPL32P9, RP11-307F22.2
